# Lymphomatoid papulosis

Organism: Homo sapiens
Source: Orphanet rare diseases and associated genes

Lymphomatoid papulosis (LyP) is a rare cutaneous condition characterized by chronic, recurrent, and self-regressing papulonodular skin eruptions. It belongs to the spectrum of primary cutaneous CD30+ lymphoproliferative disorders, along with primary cutaneous anaplastic large cell lymphoma (primary C-ALCL) with which it shares overlapping clinical and histopathologic features.

Associated genes (2):
- NPM1 (nucleophosmin 1): part of a fusion gene, PMID:25349176
- TYK2 (tyrosine kinase 2): part of a fusion gene, PMID:25349176

Identifier: ORPHA:98842
Parent terms: is a Primary cutaneous CD30+ T-cell lymphoproliferative disease
